Organism: Mus musculus
Source: TargetScan Mouse
Method: predicted from conserved seed matches in 3' UTRs; 8mer sites are usually the strongest, then 7mer-m8 and 7mer-A1

Predicted targets whose best site is 7mer-1a (56):
- Acy3 (aminoacylase 3)
- Ankrd28 (ankyrin repeat domain 28)
- Antxr1 (anthrax toxin receptor 1)
- Arfip1 (ARF interacting protein 1)
- Arhgap29 (Rho GTPase activating protein 29)
- Cand1 (cullin associated and neddylation disassociated 1)
- Cbln1 (cerebellin 1 precursor protein)
- Chd1 (chromodomain helicase DNA binding protein 1)
- Chd7 (chromodomain helicase DNA binding protein 7)
- Chuk (conserved helix-loop-helix ubiquitous kinase)
- Cnot10 (CCR4-NOT transcription complex, subunit 10)
- Cyria (CYFIP related Rac1 interactor A)
- Eif4g2 (eukaryotic translation initiation factor 4, gamma 2)
- Elavl1 (ELAV like RNA binding protein 1)
- Gan (giant axonal neuropathy)
- Gpr21 (G protein-coupled receptor 21)
- Habp4 (hyaluronic acid binding protein 4)
- Hao1 (hydroxyacid oxidase 1, liver)
- Harbi1 (harbinger transposase derived 1)
- Hk1 (hexokinase 1)
- Hnrnpa2b1 (heterogeneous nuclear ribonucleoprotein A2/B1)
- Itga6 (integrin alpha 6)
- Jchain (immunoglobulin joining chain)
- Klhl29 (kelch-like 29)
- Mdfic2 (MyoD family inhibitor domain containing 2)
- Msrb3 (methionine sulfoxide reductase B3)
- Mtmr3 (myotubularin related protein 3)
- Nrip1 (nuclear receptor interacting protein 1)
- Ormdl3 (ORM1-like 3 (S. cerevisiae))
- Parp8 (poly (ADP-ribose) polymerase family, member 8)
- Pcdh1 (protocadherin 1)
- Pde10a (phosphodiesterase 10A)
- Pdzd7 (PDZ domain containing 7)
- Plaat3 (phospholipase A and acyltransferase 3)
- Pou2f3 (POU domain, class 2, transcription factor 3)
- Ppp4r1 (protein phosphatase 4, regulatory subunit 1)
- Prrg3 (proline rich Gla (G-carboxyglutamic acid) 3 (transmembrane))
- Ranbp2 (RAN binding protein 2)
- Rnf115 (ring finger protein 115)
- Rnf150 (ring finger protein 150)
- Sema3d (sema domain, immunoglobulin domain (Ig), short basic domain, secreted, (semaphorin) 3D)
- Serbp1 (serpine1 mRNA binding protein 1)
- Srebf1 (sterol regulatory element binding transcription factor 1)
- Stard7 (StAR related lipid transfer domain containing 7)
- Steap3 (STEAP family member 3)
- Stx16 (syntaxin 16)
- Tfeb (transcription factor EB)
- Tm2d1 (TM2 domain containing 1)
- Tmem11 (transmembrane protein 11)
- Tsc1 (TSC complex subunit 1)
- Ube2b (ubiquitin-conjugating enzyme E2B)
- Ube2e3 (ubiquitin-conjugating enzyme E2E 3)
- Usp14 (ubiquitin specific peptidase 14)
- Usp49 (ubiquitin specific peptidase 49)
- Zer1 (zyg-11 related, cell cycle regulator)
- Zzz3 (zinc finger, ZZ domain containing 3)

Predicted targets whose best site is 7mer-m8 (243):
Prune1, Dnajc16, Sod1, Gdf11, Tmem74, Gria1, Zc3h12c, Bsn, Ep300, Cpeb4, Hcfc1r1, Arhgap26, Jak2, Hbq1a, Rgs2, Pag1, Tasor, Rfx7, Selenot, Ubald2, Fchsd1, Glyr1, Stk32b, Mbnl3, Msantd3,
Zfx, Ash1l, Faxc, Lasp1, Plxnc1, Lgr5, Arrb1, Dmtn, Psme3ip1, Frmd3, Glmp, Il1rapl1, Atp1a4, Ptchd4, Taf12, Tbr1, Ttbk1, Nova2, Lrp8, Septin11, Crebl2, Flnc, Atf6b, Cpsf6, Rpgrip1l,
Madd, Arhgap21, Mrfap1, Fgf10, Agps, Rfx3, Mgat5, Dnaaf9, Unc45b, Hk2, Usp15, Usp12, Npcd, Usp13, Ptpa, Lcor, Glipr2, Clmn, Mob3c, Kdm6b, Memo1, Slc41a2, Rasd1, Tenm3, Pgp,
Aar2, Necab3, Kcnk3, Kcnn3, Syde1, Pdgfra, Macf1, Vcpip1, Add2, Bhlhe23, Tcf12, Ptpre, Adarb1, St8sia4, Irx2, Eif4e, Lrrc28, Atp8a2, Kpnb1, Ppm1a, Gid8, Hivep3, Zfp462, Ccdc32, Rnf38,
Tmem59l, Ankrd49, Otulin, Hs6st3, Rbpms, Prkaa2, Nfib, Unc5b, Macc1, Mvb12b, Phc2, Gja1, Thbs1, Cdc50a, Gga3, Sv2c, Vangl2, Egr2, Dcp2, Hs2st1, C2cd2l, Arid1b, Tmem258, Kmt2a, Celf2,
Rasl10b, Nelfa, Crb3, Gm12689, Cst6, Gpr173, Zfp516, Plcl1, Snw1, Jcad, Usp37, Pkig, Limd1, Bzw1, Eya4, Dhcr24, Dnajb14, Lmx1a, Pum1, Klk10, Azin1, Klhl9, Ago1, Adgrg3, Nbea,
Capzb, Rnf217, Cacna1c, N4bp3, Lhx1, Gprin3, Grb14, Cenpv, Cmtr1, Myl4, St6galnac5, Tnks, Pcif1, Cap2, Ccdc184, Tanc2, Mtf2, Scrn1, Smad4, Pals1, Map3k1, Fam53c, Pdzd8, P2ry2, Nsd1,
Rabgap1, Cul4a, Orai1, Nkx2-2, Tmcc3, Dnm1, Plpp7, Nrk, Inhba, Arfgap2, Setd5, Sh2d4a, Sgcb, Fubp1, Edc3, Kctd10, Ark2c, Sepsecs, Eif4ebp2, Mprip, Srpk2, Kcnq1, Zdhhc9, Map1a, Fbxl17,
Arhgap32, Ipo7, Stx8, Shisal1, Khdrbs3, Fmr1, Adam17, Mef2a, Lrp12, Tead1, Tuba4a, S1pr1, Erc1, Upf1, Ubn2, Ube2o, Ctcf, Nptxr, Wdr82, Rgma, C1ql3, Spsb4, Dlgap2, Ppp3r1, Cyp2s1,
Syt14, Strn4, Ccdc170, Panx2, Mier1, Npepps, Nwd2, Kif2a, Rps6kc1, 6030445D17Rik, Itpripl2, Capn5, Prkd1, Kazn, Arl8b, Fzd4, Prr7, Il1rap

Predicted targets whose best site is 8mer (272):
Krt87, Aopep, Hoxc6, Rbms1, Prrt1, Pcdh12, Prkcz, Mrtfa, Shox2, Celf1, Ankrd46, Kcna6, Fbxo38, Nrp2, Il18rap, Pomk, Thoc2, Marchf3, Jag1, Zfp148, Napb, Ppl, Trpv3, Galnt4, Ergic1,
Sltm, Atl2, Rgmb, Pitx2, Pkia, Zfp846, Stox2, Trip12, Hand2, Rabgef1, Bend3, Kat6a, Gmnc, Tapt1, Kcna2, Tmem170, Itprid2, Eif4enif1, Crk, Pcf11, Hapstr1, Atmin, Rhob, Camk2n2, Haus6,
Rps6ka5, Stk35, Fbxl2, Lancl1, Prpf19, Rhoj, Sema3g, Ret, Fbxo32, Epb41, Macroh2a1, Retreg2, Gpr101, Abraxas2, Med12, Rad18, Kpna4, Nkx2-1, Kif3c, Btbd7, Nkain3, Cftr, Or13c7c, Ing2, Tmx1,
Xpo7, Kcnq5, Heatr5a, Camta1, Ttll7, Ncoa1, Iqsec1, Gpr135, Slirp, Msr1, Tcf24, Cul1, Zeb2, Hoxd11, Unc80, Ndfip1, A930033H14Rik, Phf6, Ccng2, Jade3, Mybl1, Col13a1, Med22, Cdk6, Ubp1,
Trio, Med9, Abhd15, Dnajc6, Cd24a, Cartpt, Cpeb1, Paip2, Pum2, Gtf2e1, Hmox1, Sele, D16Ertd472e, Il15, Agap1, Septin2, Ankrd52, Gria3, Baz2a, Pom121, Spaca7b, Mff, Lin7a, Dip2a, Minar1,
Arid4b, Adamts2, Grsf1, Gna13, Ints12, Tbx19, Ncoa6, Avpr1a, Usp43, Atxn7l1, Sypl2, Ilrun, Dpy19l1, Serac1, Atp10a, Hnrnpk, Nol4l, Fam133b, Dstn, Armh4, Dld, Nsmce3, Gxylt2, Jazf1, Trpm3,
Lamc1, Zkscan2, Slc30a2, Slc4a10, Ube2d2a, Reep1, Bnip2, Pmp22, Ubxn10, Prc1, Acvr2a, Adamts9, Six6, Npas3, Dlgap4, Gm6625, Lpl, Ocrl, Kcnj12, Fign, Atad5, Ube2h, Cdkn1b, Cdon, Rsbn1,
Syncrip, Sumf1, Elp4, Btg3, Dcp1a, Eif4h, Bcl2l13, Rnf20, Rasa1, Jrk, Ipo5, Klf7, Fnbp1l, Itga1, Dusp7, Nr2f2, Slc39a10, Armc8, Ube3a, Adra2b, Prps1l3, Esco1, Msi2, Enah, Ttc33,
Ptprb, Smg1, Setbp1, Ttc17, Axin1, Zfp704, Ptma, Acot7, Stk17b, Ppp1r12a, Ednrb, Gpr85, Fam161b, Parg, Lancl3, Negr1, Faf1, Kctd16, Lrrc38, Mmp16, Ltb, Plcb1, Mzt1, Syt11, Cnot6l,
Sec61a2, Rbm12, Srsf1, Cacna2d1, Srf, Tmed2, Arid1a, Arf1, Arpc4, Nts, H3f3a, Nup153, Mip, Ube2k, Phf21a, Pnpla2, Hcn1, Dnajb9, Ptgr3, Dlg2, Cryzl2, Skida1, Slc11a2, Csmd2, Ppp1r9a,
Fbxo30, BC005537, Pla2g4a, Zfp36l1, Naa15, Nr6a1, Fem1c, Slc7a14, Nab1, Il18r1, Osgin2, Ets1, Kctd15, Rab1a, B230219D22Rik, Bcl2l1, Glrx, Csrnp3, Gm7334, Ptp4a3, Paqr8, Nolc1

microRNA family: miR-377-3p
